Disease: Ehlers-Danlos syndrome cardiac valvular type
Species: Rattus norvegicus
Database: Alliance of Genome Resources disease annotations
Description: An Ehlers-Danlos syndrome that is characterized by severe problems with heart valves and that has material basis in homozygous or compound heterozygous mutation in the COL1A2 gene on chromosome 7q21.
Identifier: DOID:0080730
Synonyms: cardiac valvular form of autosomal recessive Ehlers-Danlos syndrome; cardiac valvular form of Ehlers-Danlos syndrome; EDSCV; Ehlers-Danlos Syndrome, Arthrochalasis Type; Ehlers-Danlos syndrome, cardiac valvular form; Ehlers-Danlos syndrome, cardiac valvular form, autosomal recessive
Parent terms: is a autosomal recessive disease; is a Ehlers-Danlos syndrome
Evidence codes: IEA electronic annotation

Associated genes (1):
- Col1a2 (collagen type I alpha 2 chain): implicated via orthology, IEA based on COL1A2 (Hsa)
